# enolase

Organism: Homo sapiens
Source: Harmonizome dataset GeneRIF Biological Term Annotations
Set type: biological term
Association: gene-biological term associations from literature-supported statements describing functions of genes
Measurement: association by literature curation

Genes (16):
GFAP, ARRB1, PLG, NTRK2, APOE, MUC1, TP53, S100B, MUC16, ENO3, AFP, C4BPA, BDNF, ENO2, CEACAM5, ENO1
